Phenotype: inviable after spore germination, single cell division, with elongated, curved germ tube
Species: Schizosaccharomyces pombe
Database: PomBase single-locus phenotype annotations
Description: A phenotype in which a spore germinates to produce an elongated germ tube that is curved along the long axis, and undergoes a single round of cell division.
Identifier: FYPO:0002279
Synonyms: inviable after spore germination, single cell division, elongated, curved cell; inviable following spore germination, single cell division, with elongated, curved germ tube; inviable germinated spore, single cell division, with elongated, curved germ tube; lethal after spore germination, single cell division, with elongated, curved germ tube
Parent terms: is a inviable after spore germination, single cell division, with elongated germ tube; is a inviable curved elongated vegetative cell

Genes whose perturbation gives this phenotype (1):
- spf30 (splicing factor Spf30): spf30delta (deletion, microscopy) PMID:23697806
